microRNA set: TSPYL6
Species: Homo sapiens
Database: miEAA, miRTarBase mature

microRNAs (1):
- hsa-miR-423-5p
